Organism: Homo sapiens
Source: Enrichr library Enrichr Users Contributed Lists 2020
Set type: gene lists contributed by users
Resource: https://maayanlab.cloud/Enrichr

Genes (25):
- KCNE2 (potassium voltage-gated channel subfamily E regulatory subunit 2)
- FAR2 (fatty acyl-CoA reductase 2)
- EMP1 (epithelial membrane protein 1)
- ATP1B3 (ATPase Na+/K+ transporting subunit beta 3)
- MAL (mal, T cell differentiation protein (MAL blood group))
- GLDN (gliomedin)
- PER3 (period circadian regulator 3)
- ESRRG (estrogen related receptor gamma)
- EPHB1 (EPH receptor B1)
- CCND2 (cyclin D2)
- CXCL1 (C-X-C motif chemokine ligand 1)
- MUC20 (mucin 20, cell surface associated)
- CXCL2 (C-X-C motif chemokine ligand 2)
- NFIL3 (nuclear factor, interleukin 3 regulated)
- RARRES1 (retinoic acid receptor responder 1)
- PLA2G7 (phospholipase A2 group VII)
- CLDN3 (claudin 3)
- FBP2 (fructose-bisphosphatase 2)
- CHRNA7 (cholinergic receptor nicotinic alpha 7 subunit)
- CXCL3 (C-X-C motif chemokine ligand 3)
- NPNT (nephronectin)
- HEPH (hephaestin)
- SOSTDC1 (sclerostin domain containing 1)
- SLC26A9 (solute carrier family 26 member 9)
- CHRFAM7A (CHRNA7 (exons 5-10) and FAM7A (exons A-E) fusion)

Gene set: gastric cancer and HP
